Organism: Homo sapiens
Source: GenCC gene-disease validity submissions

Genes (1):
- P3H1 (prolyl 3-hydroxylase 1): strong (autosomal recessive, Labcorp Genetics (formerly Invitae)) PMID:17277775 PMID:18566967; definitive (autosomal recessive, G2P) PMID:17277775 PMID:19088120; strong (autosomal recessive, PanelApp Australia) PMID:17277775 PMID:19088120

Disease: osteogenesis imperfecta type 8
Identifier: MONDO:0012581
